Organism: Homo sapiens
Source: Enrichr library PFOCR Pathways 2023
Set type: genes read from a pathway figure of a published paper
Resource: https://pfocr.wikipathways.org/

Genes (27):
- AKAP13 (A-kinase anchoring protein 13)
- B4GALT4 (beta-1,4-galactosyltransferase 4)
- CHEK2 (checkpoint kinase 2)
- CRKL (CRK like proto-oncogene, adaptor protein)
- CTSH (cathepsin H)
- CTSS (cathepsin S)
- EPYC (epiphycan)
- ESPL1 (extra spindle pole bodies like 1, separase)
- HCN4 (hyperpolarization activated cyclic nucleotide gated potassium channel 4)
- LAMA1 (laminin subunit alpha 1)
- LANCL2 (LanC like glutathione S-transferase 2)
- MECP2 (methyl-CpG binding protein 2)
- MOGAT2 (monoacylglycerol O-acyltransferase 2)
- MYLK (myosin light chain kinase)
- NF2 (NF2, moesin-ezrin-radixin like (MERLIN) tumor suppressor)
- NKTR (natural killer cell triggering receptor)
- OBSCN (obscurin, cytoskeletal calmodulin and titin-interacting RhoGEF)
- PROS1 (protein S)
- PTPRE (protein tyrosine phosphatase receptor type E)
- RNF216 (ring finger protein 216)
- SATB2 (SATB homeobox 2)
- SETX (senataxin)
- SGTB (small glutamine rich tetratricopeptide repeat co-chaperone beta)
- SMAD1 (SMAD family member 1)
- SPARC (secreted protein acidic and cysteine rich)
- SPRED1 (sprouty related EVH1 domain containing 1)
- TACC2 (transforming acidic coiled-coil containing protein 2)

Set: PMC6843654 F4
Study: PMC6843654
